Organism: Homo sapiens
Source: miEAA, NPInter mature

microRNAs (49):
hsa-miR-9-3p, hsa-miR-296-3p, hsa-miR-1321, hsa-miR-489-3p, hsa-miR-3201, hsa-miR-1913, hsa-miR-1182, hsa-miR-542-3p, hsa-miR-548b-3p, hsa-miR-4319, hsa-miR-548o-3p, hsa-miR-3133, hsa-miR-559, hsa-miR-125a-3p, hsa-miR-1224-3p, hsa-miR-3165, hsa-miR-658, hsa-miR-490-3p, hsa-miR-548h-5p, hsa-miR-1253, hsa-miR-551b-5p, hsa-miR-548a-5p, hsa-miR-3162-5p, hsa-miR-548p, hsa-miR-548w,
hsa-miR-548d-3p, hsa-miR-509-3p, hsa-miR-10b-3p, hsa-miR-125b-5p, hsa-miR-1183, hsa-miR-516a-3p, hsa-miR-362-5p, hsa-miR-1323, hsa-miR-548j-5p, hsa-miR-877-3p, hsa-miR-3148, hsa-miR-548c-3p, hsa-miR-615-3p, hsa-miR-324-3p, hsa-miR-329-3p, hsa-miR-708-3p, hsa-miR-551a, hsa-miR-10a-3p, hsa-miR-548i, hsa-miR-376c-3p, hsa-miR-4271, hsa-miR-545-3p, hsa-miR-584-5p, hsa-miR-218-2-3p

microRNA set: COL6A1
